Relations of Homo sapiens ELMO3 in curated interaction databases, through Pathway Commons

ELMO3 interacts with ARL4A (BioGRID) [PMID 21930703]; CAB39L (BioGRID) [PMID 33961781]; CD244 (BioGRID) [PMID 33961781]; CRK (IntAct/BioGRID) [PMID 31980649]; DOCK1 (IntAct/BioGRID) [PMID 28514442, 33961781]; DOCK3 (IntAct/BioGRID) [PMID 28514442, 33961781]; DOCK4 (IntAct/BioGRID) [PMID 28514442, 33961781]; DOCK5 (IntAct/BioGRID) [PMID 28514442, 33961781]; EEF1AKMT3 (BioGRID) [PMID 33961781]; ELMO1 (IntAct/BioGRID) [PMID 28514442, 33961781]; ELMO2 (IntAct/BioGRID) [PMID 28514442, 33961781]; FAM174A (BioGRID) [PMID 33961781]; FOXP2 (BioGRID) [PMID 33961781]; GRB2 (IntAct/BioGRID) [PMID 31980649]; H3-4 (IntAct/BioGRID) [PMID 30021884]; HAUS5 (BioGRID) [PMID 33961781]; HSPA8 (BioGRID) [PMID 33961781]; KCMF1 (BioGRID) [PMID 33961781]; KIF15 (IntAct/BioGRID) [PMID 26496610]; LLGL2 (BioGRID) [PMID 33961781]; PCNA (IntAct/BioGRID) [PMID 26496610]; PER2 (IntAct) [PMID 26496610]; RAC2 (BioGRID) [PMID 33961781]; RBM7 (IntAct/BioGRID) [PMID 26496610]; SDC2 (BioGRID) [PMID 33961781].
ELMO3 interacts with SLC33A1 (IntAct/BioGRID) [PMID 26496610]; SYMPK (IntAct/BioGRID) [PMID 26496610]; SYNCRIP (IntAct/BioGRID) [PMID 26496610]; TUBA1A (BioGRID) [PMID 33961781]; TUSC2 (BioGRID) [PMID 33961781]; UBE2S (IntAct/BioGRID) [PMID 26496610]; UBR4 (BioGRID) [PMID 33961781]; VPS18 (IntAct/BioGRID) [PMID 26496610].